Gene list: PMC3735949 F3
Species: Homo sapiens
Database: Enrichr library PFOCR Pathways 2023
Study: PMC3735949
Set type: genes read from a pathway figure of a published paper
Resource: https://pfocr.wikipathways.org/

Genes (53):
- MAP3K7 (mitogen-activated protein kinase kinase kinase 7)
- IKBKE (inhibitor of nuclear factor kappa B kinase subunit epsilon)
- MAPK3 (mitogen-activated protein kinase 3)
- MAPK9 (mitogen-activated protein kinase 9)
- CTRL (chymotrypsin like)
- TAB1 (TGF-beta activated kinase 1 (MAP3K7) binding protein 1)
- MAL (mal, T cell differentiation protein (MAL blood group))
- RIPK1 (receptor interacting serine/threonine kinase 1)
- VCAM1 (vascular cell adhesion molecule 1)
- IKBKG (inhibitor of nuclear factor kappa B kinase regulatory subunit gamma)
- IFNB1 (interferon beta 1)
- NFKB2 (nuclear factor kappa B subunit 2)
- PTGS2 (prostaglandin-endoperoxide synthase 2)
- FOS (Fos proto-oncogene, AP-1 transcription factor subunit)
- IRAK4 (interleukin 1 receptor associated kinase 4)
- LY96 (lymphocyte antigen 96)
- CD14 (CD14 molecule)
- TNF (tumor necrosis factor)
- MAP2K6 (mitogen-activated protein kinase kinase 6)
- NFKBIB (NFKB inhibitor beta)
- TBK1 (TANK binding kinase 1)
- TAB2 (TGF-beta activated kinase 1 (MAP3K7) binding protein 2)
- MAPK12 (mitogen-activated protein kinase 12)
- TNFAIP3 (TNF alpha induced protein 3)
- MAP2K4 (mitogen-activated protein kinase kinase 4)
- JUN (Jun proto-oncogene, AP-1 transcription factor subunit)
- CHUK (component of inhibitor of nuclear factor kappa B kinase complex)
- TICAM2 (TIR domain containing adaptor molecule 2)
- IRAK1 (interleukin 1 receptor associated kinase 1)
- MAP2K2 (mitogen-activated protein kinase kinase 2)
- MAPK14 (mitogen-activated protein kinase 14)
- CASP8 (caspase 8)
- IRF3 (interferon regulatory factor 3)
- NFKBIE (NFKB inhibitor epsilon)
- MAPK11 (mitogen-activated protein kinase 11)
- TIRAP (TIR domain containing adaptor protein)
- TRAF3 (TNF receptor associated factor 3)
- MAP3K8 (mitogen-activated protein kinase kinase kinase 8)
- TICAM1 (TIR domain containing adaptor molecule 1)
- IRF7 (interferon regulatory factor 7)
- RELA (RELA proto-oncogene, NF-kB subunit)
- MAP2K1 (mitogen-activated protein kinase kinase 1)
- IRAK3 (interleukin 1 receptor associated kinase 3)
- NOS2 (nitric oxide synthase 2)
- MAPK13 (mitogen-activated protein kinase 13)
- RELB (RELB proto-oncogene, NF-kB subunit)
- FADD (Fas associated via death domain)
- MAP2K7 (mitogen-activated protein kinase kinase 7)
- NFKBIA (NFKB inhibitor alpha)
- MAP2K3 (mitogen-activated protein kinase kinase 3)
- IRF5 (interferon regulatory factor 5)
- IKBKB (inhibitor of nuclear factor kappa B kinase subunit beta)
- REL (REL proto-oncogene, NF-kB subunit)
